Organism: Homo sapiens
Source: miEAA, KEGG mature

microRNAs (620):
hsa-miR-450a-1-3p, hsa-miR-2276-3p, hsa-miR-92b-3p, hsa-miR-374a-5p, hsa-miR-130a-3p, hsa-miR-548h-5p, hsa-miR-31-5p, hsa-miR-580-3p, hsa-miR-7703, hsa-miR-148b-3p, hsa-miR-101-3p, hsa-miR-512-5p, hsa-miR-6512-3p, hsa-miR-5698, hsa-miR-6838-5p, hsa-miR-548ae-5p, hsa-miR-25-3p, hsa-miR-6780a-3p, hsa-miR-27a-3p, hsa-miR-3646, hsa-miR-9500, hsa-miR-4275, hsa-miR-1301-3p, hsa-miR-6504-3p, hsa-miR-32-5p,
hsa-miR-498-5p, hsa-miR-138-5p, hsa-miR-143-5p, hsa-miR-548au-5p, hsa-miR-495-3p, hsa-miR-130b-3p, hsa-miR-8089, hsa-miR-940, hsa-miR-6768-3p, hsa-miR-4789-3p, hsa-miR-3123, hsa-miR-504-3p, hsa-miR-548j-5p, hsa-miR-34b-5p, hsa-miR-372-3p, hsa-miR-624-3p, hsa-miR-1229-3p, hsa-miR-4775, hsa-miR-20a-5p, hsa-miR-548av-5p, hsa-miR-203b-5p, hsa-miR-224-3p, hsa-miR-141-3p, hsa-miR-30c-1-3p, hsa-miR-548f-5p,
hsa-miR-548aq-5p, hsa-miR-6769b-3p, hsa-miR-3922-3p, hsa-miR-18a-5p, hsa-let-7a-5p, hsa-miR-508-5p, hsa-miR-513a-3p, hsa-miR-4443, hsa-miR-5589-5p, hsa-miR-5580-3p, hsa-miR-197-3p, hsa-miR-210-3p, hsa-miR-3121-3p, hsa-miR-548o-5p, hsa-miR-4644, hsa-miR-4528, hsa-miR-939-3p, hsa-miR-548x-3p, hsa-miR-302b-3p, hsa-miR-3941, hsa-miR-4667-5p, hsa-miR-2276-5p, hsa-miR-548au-3p, hsa-miR-605-5p, hsa-miR-149-3p,
hsa-miR-8066, hsa-miR-4435, hsa-miR-4697-3p, hsa-miR-488-3p, hsa-miR-128-3p, hsa-miR-6742-3p, hsa-miR-4295, hsa-miR-526b-3p, hsa-miR-196b-5p, hsa-miR-1277-5p, hsa-miR-4746-3p, hsa-miR-3916, hsa-miR-5692b, hsa-miR-4464, hsa-miR-761, hsa-miR-4439, hsa-miR-7151-3p, hsa-miR-4316, hsa-miR-4716-5p, hsa-miR-6871-3p, hsa-miR-548b-5p, hsa-miR-4722-5p, hsa-miR-4660, hsa-miR-548g-5p, hsa-miR-548ak,
hsa-miR-4709-5p, hsa-miR-4696, hsa-miR-195-5p, hsa-miR-329-3p, hsa-miR-6720-5p, hsa-miR-186-3p, hsa-miR-199a-3p, hsa-miR-147b-3p, hsa-miR-627-3p, hsa-miR-28-5p, hsa-miR-4729, hsa-miR-6880-5p, hsa-miR-301a-3p, hsa-miR-1976, hsa-miR-5692c, hsa-miR-520b-3p, hsa-miR-4445-3p, hsa-miR-215-3p, hsa-miR-4736, hsa-miR-3156-3p, hsa-miR-4438, hsa-miR-6733-5p, hsa-miR-6825-5p, hsa-miR-6739-5p, hsa-miR-6888-3p,
hsa-miR-4291, hsa-miR-1293, hsa-miR-4732-3p, hsa-miR-6081, hsa-miR-4530, hsa-miR-345-3p, hsa-miR-4300, hsa-miR-520g-3p, hsa-miR-215-5p, hsa-miR-3153, hsa-miR-1178-5p, hsa-miR-15b-5p, hsa-miR-4284, hsa-miR-192-5p, hsa-miR-5693, hsa-miR-3689b-3p, hsa-miR-513c-3p, hsa-miR-939-5p, hsa-miR-133b, hsa-miR-4433a-3p, hsa-miR-548p, hsa-miR-550a-5p, hsa-miR-3183, hsa-miR-5703, hsa-miR-18a-3p,
hsa-miR-548ba, hsa-miR-10a-3p, hsa-miR-524-5p, hsa-miR-5589-3p, hsa-miR-5681a, hsa-miR-17-5p, hsa-miR-6864-3p, hsa-miR-196a-3p, hsa-miR-634, hsa-miR-454-3p, hsa-miR-22-3p, hsa-miR-6727-3p, hsa-miR-4781-3p, hsa-miR-588, hsa-miR-1-3p, hsa-miR-520d-3p, hsa-miR-125a-5p, hsa-miR-135b-3p, hsa-miR-4753-5p, hsa-miR-3120-5p, hsa-miR-506-3p, hsa-miR-4484, hsa-miR-221-3p, hsa-miR-4267, hsa-miR-922,
hsa-miR-548ab, hsa-miR-5581-5p, hsa-miR-125b-5p, hsa-miR-183-5p, hsa-miR-302f, hsa-miR-5001-3p, hsa-miR-548as-5p, hsa-miR-6881-3p, hsa-miR-6847-3p, hsa-miR-3917, hsa-miR-4516, hsa-miR-202-3p, hsa-miR-658, hsa-miR-3666, hsa-miR-4795-5p, hsa-miR-1343-5p, hsa-miR-512-3p, hsa-miR-3159, hsa-miR-545-5p, hsa-miR-29a-3p, hsa-miR-4707-3p, hsa-miR-6787-3p, hsa-miR-619-5p, hsa-miR-4301, hsa-miR-4448,
hsa-miR-1227-3p, hsa-miR-4268, hsa-miR-4740-3p, hsa-miR-548bb-5p, hsa-miR-449c-5p, hsa-miR-548a-5p, hsa-miR-5697, hsa-miR-6513-5p, hsa-miR-744-5p, hsa-miR-30c-2-3p, hsa-miR-7-1-3p, hsa-miR-212-5p, hsa-miR-6849-3p, hsa-miR-548aq-3p, hsa-miR-324-3p, hsa-miR-6867-5p, hsa-miR-6801-5p, hsa-miR-548x-5p, hsa-miR-6814-5p, hsa-miR-3133, hsa-miR-24-3p, hsa-miR-6745, hsa-miR-4257, hsa-miR-6783-3p, hsa-miR-367-3p,
hsa-miR-4270, hsa-miR-1913, hsa-miR-122-3p, hsa-miR-132-3p, hsa-miR-3689a-3p, hsa-miR-19a-3p, hsa-miR-626, hsa-miR-1236-3p, hsa-miR-518a-5p, hsa-miR-548ag, hsa-miR-4643, hsa-miR-891a-3p, hsa-miR-101-5p, hsa-miR-4786-5p, hsa-miR-548i, hsa-miR-3187-5p, hsa-miR-3667-3p, hsa-miR-1238-3p, hsa-miR-3191-5p, hsa-miR-29b-3p, hsa-miR-5680, hsa-miR-548c-5p, hsa-miR-759, hsa-miR-455-5p, hsa-miR-429,
hsa-miR-642a-5p, hsa-miR-4480, hsa-miR-6788-5p, hsa-miR-6077, hsa-miR-4497, hsa-miR-7113-3p, hsa-miR-630, hsa-miR-548e-5p, hsa-miR-4281, hsa-miR-5008-5p, hsa-miR-4488, hsa-miR-363-5p, hsa-miR-200b-3p, hsa-miR-6778-5p, hsa-miR-1343-3p, hsa-miR-548aw, hsa-miR-1183, hsa-miR-4433b-3p, hsa-miR-383-3p, hsa-miR-3614-3p, hsa-miR-6889-3p, hsa-miR-548ai, hsa-miR-520e-3p, hsa-miR-570-5p, hsa-miR-548am-5p,
hsa-miR-548ah-3p, hsa-miR-522-3p, hsa-miR-564, hsa-miR-6770-5p, hsa-miR-769-5p, hsa-miR-138-2-3p, hsa-miR-4506, hsa-miR-4486, hsa-miR-873-5p, hsa-miR-5588-5p, hsa-miR-374b-5p, hsa-miR-216a-5p, hsa-miR-6860, hsa-miR-363-3p, hsa-miR-3605-3p, hsa-miR-520d-5p, hsa-let-7b-5p, hsa-miR-30c-5p, hsa-miR-484, hsa-miR-129-2-3p, hsa-miR-302d-3p, hsa-miR-4789-5p, hsa-miR-1224-3p, hsa-miR-568, hsa-miR-378g,
hsa-miR-6892-3p, hsa-miR-3617-5p, hsa-miR-548ar-5p, hsa-miR-503-3p, hsa-miR-6090, hsa-miR-6775-3p, hsa-miR-6827-5p, hsa-miR-4668-5p, hsa-miR-302c-3p, hsa-miR-646, hsa-miR-6748-5p, hsa-miR-4635, hsa-miR-520c-3p, hsa-miR-219b-3p, hsa-miR-4722-3p, hsa-miR-4279, hsa-miR-5699-3p, hsa-miR-6514-3p, hsa-miR-802, hsa-miR-4783-3p, hsa-miR-7-5p, hsa-miR-5582-3p, hsa-miR-200c-3p, hsa-miR-346, hsa-miR-6756-5p,
hsa-miR-4690-5p, hsa-miR-100-5p, hsa-miR-16-5p, hsa-miR-6811-3p, hsa-miR-4272, hsa-miR-5690, hsa-miR-339-5p, hsa-miR-5197-3p, hsa-miR-326, hsa-miR-4778-5p, hsa-miR-3682-5p, hsa-miR-3140-5p, hsa-miR-548aj-5p, hsa-miR-6771-3p, hsa-miR-98-5p, hsa-miR-4700-5p, hsa-miR-6855-3p, hsa-miR-4498, hsa-miR-6778-3p, hsa-miR-106b-5p, hsa-miR-548am-3p, hsa-miR-377-3p, hsa-miR-6506-5p, hsa-miR-6736-3p, hsa-miR-7977,
hsa-miR-8054, hsa-miR-106a-5p, hsa-miR-2682-5p, hsa-miR-548m, hsa-miR-559, hsa-miR-510-3p, hsa-miR-155-5p, hsa-miR-5089-5p, hsa-miR-3913-5p, hsa-miR-122-5p, hsa-miR-181c-5p, hsa-miR-214-5p, hsa-miR-214-3p, hsa-miR-4793-3p, hsa-miR-374a-3p, hsa-miR-766-3p, hsa-miR-4487, hsa-miR-4258, hsa-miR-6515-5p, hsa-miR-3125, hsa-miR-223-5p, hsa-miR-6730-5p, hsa-miR-548l, hsa-miR-6844, hsa-miR-3612,
hsa-miR-5591-5p, hsa-miR-1827, hsa-miR-424-3p, hsa-miR-1286, hsa-miR-1471, hsa-miR-548w, hsa-miR-6876-3p, hsa-miR-578, hsa-miR-411-5p, hsa-miR-4468, hsa-miR-6807-5p, hsa-miR-23a-5p, hsa-miR-1324, hsa-miR-3136-5p, hsa-miR-186-5p, hsa-miR-641, hsa-miR-509-3p, hsa-miR-6808-5p, hsa-miR-4720-5p, hsa-miR-107, hsa-miR-4434, hsa-miR-362-3p, hsa-miR-550b-2-5p, hsa-miR-3116, hsa-miR-708-5p,
hsa-miR-670-3p, hsa-miR-3619-5p, hsa-miR-223-3p, hsa-miR-185-5p, hsa-miR-7150, hsa-miR-942-5p, hsa-miR-6813-5p, hsa-miR-141-5p, hsa-miR-4797-5p, hsa-miR-650, hsa-miR-3122, hsa-miR-6773-3p, hsa-miR-361-5p, hsa-miR-6882-3p, hsa-miR-548c-3p, hsa-miR-6847-5p, hsa-miR-1233-5p, hsa-miR-527, hsa-miR-6890-3p, hsa-miR-3922-5p, hsa-miR-6718-5p, hsa-miR-335-5p, hsa-miR-520h, hsa-miR-369-3p, hsa-miR-200b-5p,
hsa-miR-6772-3p, hsa-miR-3150a-3p, hsa-miR-4297, hsa-miR-548s, hsa-miR-542-3p, hsa-miR-4306, hsa-miR-302e, hsa-miR-4748, hsa-miR-4319, hsa-miR-3139, hsa-miR-548aj-3p, hsa-miR-10a-5p, hsa-miR-4763-3p, hsa-miR-150-5p, hsa-miR-548ad-5p, hsa-miR-1228-5p, hsa-miR-6507-5p, hsa-miR-4746-5p, hsa-miR-23b-5p, hsa-miR-1285-3p, hsa-miR-34b-3p, hsa-miR-455-3p, hsa-miR-181b-5p, hsa-miR-6859-5p, hsa-miR-21-5p,
hsa-miR-920, hsa-miR-6085, hsa-miR-5187-3p, hsa-miR-330-5p, hsa-miR-494-3p, hsa-miR-612, hsa-miR-4799-3p, hsa-miR-8055, hsa-miR-5787, hsa-miR-181a-5p, hsa-miR-7106-5p, hsa-miR-6763-5p, hsa-miR-1271-3p, hsa-miR-219a-1-3p, hsa-miR-20b-5p, hsa-miR-1295a, hsa-miR-762, hsa-miR-3606-3p, hsa-miR-3165, hsa-miR-4649-5p, hsa-miR-548an, hsa-miR-548k, hsa-miR-3659, hsa-miR-1253, hsa-miR-8064,
hsa-miR-4768-3p, hsa-miR-6780a-5p, hsa-miR-574-5p, hsa-miR-3689c, hsa-miR-6499-3p, hsa-miR-5586-3p, hsa-miR-93-5p, hsa-miR-3663-5p, hsa-miR-6779-5p, hsa-miR-6747-3p, hsa-miR-1261, hsa-miR-5189-5p, hsa-miR-3184-5p, hsa-miR-5001-5p, hsa-miR-548at-5p, hsa-miR-4441, hsa-miR-3714, hsa-miR-373-3p, hsa-miR-6754-5p, hsa-miR-193b-3p, hsa-miR-8063, hsa-miR-1256, hsa-miR-6729-5p, hsa-miR-181a-2-3p, hsa-miR-519d-3p,
hsa-miR-5682, hsa-miR-6726-5p, hsa-miR-4701-5p, hsa-miR-4755-3p, hsa-miR-129-5p, hsa-miR-301b-3p, hsa-miR-670-5p, hsa-miR-4698, hsa-miR-887-5p, hsa-miR-6766-5p, hsa-miR-6796-3p, hsa-miR-302a-3p, hsa-miR-29c-3p, hsa-miR-200a-5p, hsa-miR-877-5p, hsa-miR-1304-3p, hsa-miR-4700-3p, hsa-miR-5004-3p, hsa-miR-124-3p, hsa-miR-6510-5p, hsa-miR-4505, hsa-miR-7-2-3p, hsa-miR-644a, hsa-miR-7111-3p, hsa-miR-4723-3p,
hsa-miR-661, hsa-miR-4731-5p, hsa-miR-423-5p, hsa-miR-520a-3p, hsa-miR-5688, hsa-miR-6089, hsa-miR-561-3p, hsa-miR-8070, hsa-miR-4744, hsa-miR-32-3p, hsa-miR-25-5p, hsa-miR-3121-5p, hsa-miR-194-3p, hsa-miR-2116-3p, hsa-miR-4474-3p, hsa-miR-3190-5p, hsa-miR-6868-5p, hsa-miR-562, hsa-miR-548j-3p, hsa-miR-424-5p, hsa-miR-320a-3p, hsa-miR-6839-3p, hsa-miR-26b-5p, hsa-miR-9-5p, hsa-miR-3124-3p,
hsa-miR-3613-3p, hsa-miR-5580-5p, hsa-miR-15a-5p, hsa-miR-19b-3p, hsa-miR-6883-5p, hsa-miR-6857-3p, hsa-miR-6893-5p, hsa-miR-590-3p, hsa-miR-3907, hsa-miR-92a-3p, hsa-miR-8485, hsa-miR-146b-3p, hsa-miR-4483, hsa-miR-1207-5p, hsa-miR-1273h-5p, hsa-miR-3148, hsa-miR-653-5p, hsa-miR-4449, hsa-miR-185-3p, hsa-miR-6165, hsa-miR-4713-5p, hsa-miR-7152-3p, hsa-miR-4513, hsa-miR-548d-5p, hsa-miR-548ap-5p,
hsa-miR-1295b-3p, hsa-miR-4421, hsa-miR-4492, hsa-miR-5584-5p, hsa-miR-550a-3-5p, hsa-miR-3926, hsa-miR-130b-5p, hsa-miR-3176, hsa-miR-548y, hsa-miR-4252, hsa-miR-4519, hsa-miR-3175, hsa-miR-6768-5p, hsa-miR-548ay-5p, hsa-miR-149-5p, hsa-miR-1252-3p, hsa-miR-103a-3p, hsa-miR-6515-3p, hsa-miR-532-3p, hsa-miR-3117-5p, hsa-miR-1182, hsa-miR-3672, hsa-miR-30b-3p, hsa-miR-615-3p, hsa-miR-6799-5p,
hsa-miR-497-5p, hsa-miR-1468-3p, hsa-miR-4639-5p, hsa-miR-1207-3p, hsa-miR-3691-3p, hsa-miR-3187-3p, hsa-miR-548ae-3p, hsa-miR-6852-5p, hsa-miR-7156-3p, hsa-miR-629-5p, hsa-miR-4728-5p, hsa-miR-4312, hsa-miR-548v, hsa-miR-603, hsa-miR-5047, hsa-miR-1291, hsa-miR-200a-3p, hsa-miR-6785-5p, hsa-miR-5192, hsa-miR-375-3p

microRNA set: Hippo signaling pathway - multiple species
